Organism: Danio rerio
Source: Gene Ontology annotations
Aspect: cellular component
Evidence codes: IBA biological aspect of ancestor

Genes annotated directly (1):
- ube2v2 (ubiquitin-conjugating enzyme E2 variant 2): part of, IBA

Further genes annotated to more specific terms (2):
rnf20, ube2v1

GO term: ubiquitin conjugating enzyme complex
Any complex that possesses ubiquitin conjugating enzyme activity.
Identifier: GO:0031371
Parent terms: is a intracellular protein-containing complex; is a transferase complex
Child terms with annotated genes: UBC13-MMS2 complex (1); HULC complex (1)
